mannosidase activity
Rattus norvegicus, Gene Ontology annotations

Catalysis of the hydrolysis of mannosyl compounds, substances containing a group derived from a cyclic form of mannose or a mannose derivative.

Identifier: GO:0015923
Parent terms: is a hydrolase activity, hydrolyzing O-glycosyl compounds
Child terms with annotated genes: alpha-mannosidase activity (14); beta-mannosidase activity (1)
Aspect: molecular function
Evidence codes: IEA electronic annotation; ISO sequence orthology

Genes annotated directly (3):
- Man2a1 (mannosidase, alpha, class 2A, member 1): enables, IEA; ISO
- Man2a2 (mannosidase, alpha, class 2A, member 2): enables, IEA; ISO
- Man2b2 (mannosidase, alpha, class 2B, member 2): enables, IEA

Further genes annotated to more specific terms (12):
Edem1 Man2b1 Manea Man1a1 Man2c1 Man1a2 Man1c1 Edem3 Edem2 Man1b1 Maneal Manba
